Organism: Homo sapiens
Source: Harmonizome dataset PFOCR Pathway Figure Associations 2024
Set type: pathway
Association: protein-pathway associations extracted from figures in published literature
Measurement: association by literature curation

Genes (7):
- CCL2 (C-C motif chemokine ligand 2)
- CDC42 (cell division cycle 42)
- CXCR4 (C-X-C motif chemokine receptor 4)
- EGFR (epidermal growth factor receptor)
- FGF2 (fibroblast growth factor 2)
- LTB (lymphotoxin beta)
- MT-CO2 (mitochondrially encoded cytochrome c oxidase II)

Set: PMC2898136__F6
Eicosanoids and cancer (Pathway Figure Optical Character Recognition, )
Study: PMC2898136
Link: https://pfocr.wikipathways.org/figures/PMC2898136__F6.html
